microglial cell activation
Sus scrofa, Gene Ontology annotations

The change in morphology and behavior of a microglial cell resulting from exposure to a cytokine, chemokine, cellular ligand, or soluble factor.

Identifier: GO:0001774
Parent terms: is a leukocyte activation involved in inflammatory response; is a macrophage activation; is a glial cell activation
Child terms with annotated genes: microglial cell activation involved in immune response (3)
Aspect: biological process
Evidence codes: IEA electronic annotation; ISS sequence or structural similarity

Genes annotated directly (1):
- AZU1 (azurocidin 1): involved in, ISS; IEA

Genes annotated directly: involved in, IEA (9):
CLU TNF APP C5AR1 C1QA AGER IFNG JAK2 TREM2

Further genes annotated to more specific terms (2):
TYROBP, CX3CR1
